# transcription factor TFIID complex

Organism: Homo sapiens
Source: Harmonizome dataset GO Cellular Component Annotations 2025
Set type: cellular component
Association: gene-cellular component associations from curated gene annotations
Measurement: association by literature curation

A complex composed of TATA binding protein (TBP) and TBP associated factors (TAFs); the total mass is typically about 800 kDa. Most of the TAFs are conserved across species. In TATA-containing promoters for RNA polymerase II (Pol II), TFIID is believed to recognize at least two distinct elements, the TATA element and a downstream promoter element. TFIID is also involved in recognition of TATA-less Pol II promoters. Binding of TFIID to DNA is necessary but not sufficient for transcription initiation from most RNA polymerase II promoters. (Gene Ontology, GO_0005669)

Genes (45):
TAF4B, TAF11, TAF11L13, TAF11L4, TAF11L12, TAF3, TAF11L14, GTF2A1, GTF2H4, TAF7L, TAF9B, ERCC3, GTF2E2, TAF11L11, TAF5, TCEA1, TAF11L3, GTF2E1, TAF11L7, GTF2H2, TAF11L6, TAF11L8, TAF7, TAF2, TAF1L,
TBP, TAF5L, TAF11L10, TAF11L2, GTF2A2, GTF2H3, TAF4, GTF2B, TAF13, GTF2F1, TAF10, TAF8, GTF2H5, TAF9, TAF11L9, TAF1, TAF6, PAAF1, ERCC2, TAF12

Link: http://amigo.geneontology.org/amigo/term/GO:0005669
